# HOXA2 (homeobox A2)

Organism: Homo sapiens
Source: ChEA3 tissue library, urinary
Content: genes co-expressed with the factor in samples of this tissue

Co-expressed genes (300):
HOXC5, HOXC6, HOXB5, HOXA5, HOXA3, ATAT1, HOXC8, HOXD10, HOXC9, ATXN7L2, HOXA4, CDH24, HOXD9, HOXC4, MMP23B, SCX, B4GALNT4, PIANP, UNCX, GNB3, COL9A2, EYA1, ARHGAP33, ECEL1, CNTFR,
REC8, SHD, PLPPR3, SHISA8, CHRNA7, LUC7L, GPR173, COL9A1, LUC7L3, NOVA1, H2BW2, HOXB6, CTD-2521M24.13, PCBP4, PRRT2, RRP7BP, BGLAP, C20orf96, PLA2G4B, GABBR1, COL13A1, ELAVL4, AGER, SMARCD3, RBM25,
IKZF4, AKAP8L, FBN3, ST8SIA2, BMPER, MIB2, SIX2, PLEKHG4B, FGF17, KCNN1, PAX2, PDCD7, UBALD1, HOXD4, PABPN1, C1QTNF4, CES5AP1, MAGED4B, RP11-213G2.5, MEIS2, ANO8, USP42, RP13-395E19.4, ZSCAN1, CCDC154,
NNAT, MRPS21P7, SLIT1, CTD-2583A14.11, PCDH15, KMT5C, MEOX1, SOBP, BRICD5, TRPM5, LYPD1, UPF3A, ADM5, GDNF, UNK, ARGLU1, HOXC10, COL2A1, ROR2, FAM193B, NPAS4, HOXB4, NR2F1, RSPO1, OR51A7,
RP11-579O24.1, ACIN1, REM2, PTOV1, MATCAP1, LPAR2, MSI1, UPF3B, MXD3, BRSK1, CACNB3, COL11A2, CACNB1, TTC24, DMPK, PLEKHG2, EGFL8, RBBP6, RP11-261B23.2, KCNAB3, TTC28, IL11RA, RP11-697E2.9, NPIPA7, EVL,
AL513523.1, AL513523.2, SIX5, CCNL2, DLG4, SRF, TRIM45, BCL7A, GTF2IRD1, TCF7L1, GAPDHP66, ZDHHC8BP, IP6K2, CTD-2369P2.12, RTF1, TNFRSF25, CCDC74B, MYO15A, PI4KAP2, DMRT3, RP11-57G22.1, TGIF2, RTL5, CTC-563A5.4, CLASRP,
KCNH2, FBLN7, CYP27C1, AK3P3, SYNGAP1, DPYSL4, CITED1, RP11-129O7.2, VN1R1, SEPTIN6, CTD-2525I3.8, HOXD11, RP11-1212A22.4, RNF44, MPP3, AC009336.19, IZUMO4, PNN, RP11-231C14.4, ZNF423, ARK2C, MDK, AC004019.10, AUTS2, YJEFN3,
HEXD, CRTC1, ITGA8, RP11-524C21.1, MEIS1, MEX3A, TSPOAP1, SSBP3, DISP3, SRRT, OR51A3P, EBF4, MEF2B, MEIS3, CYTH2, CEP95, CCDC136, SCNN1D, OR6V1, PDZD7, NTN5, ZNF821, SSBP4, CDH15, RP11-834C11.12,
SAMD11, FTH1P6, UNC5C, NPIPA1, PRR36, MAP2K7, TRA2A, GGA1, CDH20, ZNF827, PNISR, GS1-124K5.10, CCT8L1P, BOC, TJAP1, DYNC2I1, LCAT, GIGYF1, TTF1, CHRNA1, OR52R1, NFE2L3P1, RHPN1, CDK11B, RPS15AP6,
FUS, CHRND, PRSS50, SHC2, RPL9P2, CCT6A3P, MTATP6P27, PCED1A, AC004893.10, DNM1, RP11-261B23.1, DENND5B, NCAM1, CHD7, YPEL1, CDK11A, NLGN2, ATN1, CDK10, HOXB3, C2CD4C, ST6GALNAC4P1, NPIPP1, ARID1A, FAM156B,
UPF2, ELOBP4, FAM133B, ADGRL1, PPP2R3B, NR2F2, SFPQ, MMP26, NUP58P1, FGD1, KDM2B, ABCD4, CEACAM19, RP11-631M6.2, EFS, STOX2, AC139712.2, SPACA6, LRCH4, PKMP3, SPSB4, BRD4, ARID4B, RBM6, CH17-5A7.1,
UNC5B, SFSWAP, TSC2, MFAP2, ANKRD11, SMARCA4, PCDHGC3, NSUN5P2, CHRNG, RP1-34B20.19, FO538757.1, RSBN1L, SOCS5P2, TMEM178A, BAHCC1, ADGRG2, GOLGA6L9, BICRA, PTMS, SF1, ZGLP1, IQCN, FAM229A, LAG3, CCDC40
